Organism: Homo sapiens
Source: Enrichr library PFOCR Pathways 2023
Set type: genes read from a pathway figure of a published paper
Resource: https://pfocr.wikipathways.org/

Genes (17):
- CD14 (CD14 molecule)
- IRAK1 (interleukin 1 receptor associated kinase 1)
- IRAK2 (interleukin 1 receptor associated kinase 2)
- IRAK4 (interleukin 1 receptor associated kinase 4)
- IRF3 (interferon regulatory factor 3)
- MYD88 (MYD88 innate immune signal transduction adaptor)
- NLRP3 (NLR family pyrin domain containing 3)
- TBK1 (TANK binding kinase 1)
- TIRAP (TIR domain containing adaptor protein)
- TLR1 (toll like receptor 1)
- TLR2 (toll like receptor 2)
- TLR3 (toll like receptor 3)
- TLR4 (toll like receptor 4)
- TLR5 (toll like receptor 5)
- TLR6 (toll like receptor 6)
- TLR7 (toll like receptor 7)
- TRAF6 (TNF receptor associated factor 6)

Gene set: PMC4922528 F2
Study: PMC4922528
